PD052816
Homo sapiens, Probes & Drugs

Targets (29):
- ALDH1A1 (aldehyde dehydrogenase 1 family member A1): biochemical pActivity 4.6
- CHRM1 (cholinergic receptor muscarinic 1): biochemical pActivity 6.52
- CYP1A2 (cytochrome P450 family 1 subfamily A member 2): biochemical pActivity 4.9
- CYP2C9 (cytochrome P450 family 2 subfamily C member 9): biochemical pActivity 4.4
- CYP2D6 (cytochrome P450 family 2 subfamily D member 6 (gene/pseudogene)): biochemical pActivity 4.8
- DRD1 (dopamine receptor D1): biochemical pActivity 6.91
- DRD2 (dopamine receptor D2): biochemical pActivity 6.91
- DRD3 (dopamine receptor D3): biochemical pActivity 6.91
- DRD4 (dopamine receptor D4): biochemical pActivity 6.91
- DRD5 (dopamine receptor D5): biochemical pActivity 6.91
- FBXO3 (F-box protein 3): biochemical pActivity 4.9
- FFP: biochemical pActivity 4.45
- GNAI1 (G protein subunit alpha i1): biochemical pActivity 4.5
- HIF1A (hypoxia inducible factor 1 subunit alpha): biochemical pActivity 5.6
- HPGD (15-hydroxyprostaglandin dehydrogenase): biochemical pActivity 5.3
- HSD17B10 (hydroxysteroid 17-beta dehydrogenase 10): biochemical pActivity 5.05
- KDM4E (lysine demethylase 4E): biochemical pActivity 4.55
- KMT2A (lysine methyltransferase 2A): biochemical pActivity 4.95
- LEF: biochemical pActivity 5.1
- LMNA (lamin A/C): biochemical pActivity 4.95
- MAPK1 (mitogen-activated protein kinase 1): biochemical pActivity 4.9
- MAPT (microtubule associated protein tau): biochemical pActivity 4.82
- MTOR (mechanistic target of rapamycin kinase): cellular pActivity 4.73
- NFKB1 (nuclear factor kappa B subunit 1): biochemical pActivity 5.25
- NPSR1 (neuropeptide S receptor 1): biochemical pActivity 5.0
- PMP22 (peripheral myelin protein 22): biochemical pActivity 4.12
- RGS12 (regulator of G protein signaling 12): biochemical pActivity 4.5
- THPO (thrombopoietin): biochemical pActivity 5.0
- TP53 (tumor protein p53): biochemical pActivity 4.6
